Organism: Caenorhabditis elegans
Source: WormEnrichr library GO Biological Process 2018
Set type: genes annotated to a Gene Ontology biological process

Genes (11):
bus-22, bus-4, C02H6.1, C16D9.6, C17A2.3, C38H2.2, E03H4.3, F56H6.1, T09E11.12, W09D10.5, Y38C1AB.1

Gene list: O-glycan processing (GO:0016266)
